Organism: Canis lupus familiaris
Source: Gene Ontology annotations
Aspect: biological process
Evidence codes: IBA biological aspect of ancestor; IEA electronic annotation

Genes annotated directly (2):
- FRRS1L (ferric chelate reductase 1 like): involved in, IEA; IBA
- PRNP (prion protein): involved in, IBA; IEA

Further genes annotated to more specific terms (5):
- ADRB2 (adrenoceptor beta 2)
- EPHB2 (EPH receptor B2)
- FOLH1B (folate hydrolase 1B)
- NECAB2 (N-terminal EF-hand calcium binding protein 2)
- SHANK3 (SH3 and multiple ankyrin repeat domains 3)

GO term: regulation of glutamate receptor signaling pathway
Any process that modulates the frequency, rate or extent of glutamate receptor signaling pathway.
Identifier: GO:1900449
Synonyms: regulation of glutamate signaling pathway; regulation of glutamate signalling pathway
Parent terms: is a regulation of signal transduction
Regulates: regulates glutamate receptor signaling pathway
Child terms with annotated genes: negative regulation of glutamate receptor signaling pathway (1); positive regulation of glutamate receptor signaling pathway (6)
